GO0043403 skeletal muscle tissue regeneration
Rattus norvegicus, miEAA, miRWalk GO mature

microRNAs (16):
- rno-let-7a-5p
- rno-let-7b
- rno-let-7b-5p
- rno-let-7c-5p
- rno-let-7d-3p
- rno-let-7i
- rno-let-7i-5p
- rno-miR-1-3p
- rno-miR-129-5p
- rno-miR-138-5p
- rno-miR-185-5p
- rno-miR-223-3p
- rno-miR-320-3p
- rno-miR-338-3p
- rno-miR-382-5p
- rno-miR-92a-3p
